# Amaurosis Fugax

Organism: Mus musculus
Source: Rat Genome Database disease ontology annotations
Evidence codes: IEP expression pattern; ISO sequence orthology

Transient complete or partial monocular blindness due to retinal ischemia. This may be caused by emboli from the CAROTID ARTERY (usually in association with CAROTID STENOSIS) and other locations that enter the central RETINAL ARTERY. (From Adams et al., Principles of Neurology, 6th ed, p245)

Genes annotated directly (3):
- Ppp1r15a (protein phosphatase 1, regulatory subunit 15A): IEP PMID:17975099
- Mmp1b (matrix metallopeptidase 1b (interstitial collagenase)): ISO PMID:15073384
- Mmp1a (matrix metallopeptidase 1a (interstitial collagenase)): ISO PMID:15073384

Identifier: DOID:9002804
Synonyms: Transient Monocular Blindness
Parent terms: is a blindness
